Organism: Mus musculus
Source: miEAA, GO Annotations indirect mature

microRNAs (66):
mmu-miR-669k-3p, mmu-miR-222-3p, mmu-miR-340-5p, mmu-miR-129-5p, mmu-miR-380-3p, mmu-miR-27a-3p, mmu-miR-546, mmu-miR-124-3p, mmu-miR-3102-5p, mmu-miR-466n-5p, mmu-miR-669i, mmu-miR-17-5p, mmu-miR-669h-3p, mmu-miR-669j, mmu-miR-10b-5p, mmu-miR-26a-5p, mmu-miR-375-3p, mmu-miR-30e-5p, mmu-miR-362-3p, mmu-miR-3106-5p, mmu-miR-329-3p, mmu-miR-466k, mmu-miR-494-3p, mmu-miR-1192, mmu-miR-136-5p,
mmu-miR-9-5p, mmu-miR-295-3p, mmu-miR-758-3p, mmu-miR-384-3p, mmu-miR-5101, mmu-miR-190a-5p, mmu-miR-34b-5p, mmu-miR-30d-5p, mmu-miR-291a-3p, mmu-miR-7b-5p, mmu-miR-181a-5p, mmu-miR-25-3p, mmu-miR-324-3p, mmu-miR-107-3p, mmu-miR-149-5p, mmu-miR-3078-5p, mmu-miR-182-5p, mmu-miR-466d-5p, mmu-miR-503-5p, mmu-miR-669n, mmu-miR-223-3p, mmu-miR-466i-3p, mmu-miR-495-3p, mmu-miR-30a-5p, mmu-miR-491-5p,
mmu-miR-466l-5p, mmu-miR-876-5p, mmu-miR-466i-5p, mmu-miR-291b-3p, mmu-miR-30b-5p, mmu-miR-30c-5p, mmu-miR-294-3p, mmu-miR-448-3p, mmu-miR-24-3p, mmu-miR-3092-3p, mmu-miR-384-5p, mmu-miR-425-5p, mmu-miR-221-3p, mmu-miR-195a-5p, mmu-miR-302d-3p, mmu-miR-592-5p

microRNA set: cyclin binding (GO:0030332)
